# isoleucine

Organism: Homo sapiens
Source: Harmonizome dataset GeneRIF Biological Term Annotations
Set type: biological term
Association: gene-biological term associations from literature-supported statements describing functions of genes
Measurement: association by literature curation

Genes (29):
- ALS2 (alsin Rho guanine nucleotide exchange factor ALS2)
- BRCA2 (BRCA2 DNA repair associated)
- CANT1 (calcium activated nucleotidase 1)
- CYP2C8 (cytochrome P450 family 2 subfamily C member 8)
- FOXC1 (forkhead box C1)
- GJA8 (gap junction protein alpha 8)
- GSTP1 (glutathione S-transferase pi 1)
- HLA-DRB1 (major histocompatibility complex, class II, DR beta 1)
- HNRNPK (heterogeneous nuclear ribonucleoprotein K)
- HPRT1 (hypoxanthine phosphoribosyltransferase 1)
- HSD17B10 (hydroxysteroid 17-beta dehydrogenase 10)
- KCNJ5 (potassium inwardly rectifying channel subfamily J member 5)
- MC4R (melanocortin 4 receptor)
- MT-ND4 (mitochondrially encoded NADH dehydrogenase 4)
- MT-TM (mitochondrially encoded tRNA methionine)
- NR1H4 (nuclear receptor subfamily 1 group H member 4)
- OLR1 (oxidized low density lipoprotein receptor 1)
- PIK3R1 (phosphoinositide-3-kinase regulatory subunit 1)
- PRNP (prion protein (Kanno blood group))
- RAD51 (RAD51 recombinase)
- RUNX2 (RUNX family transcription factor 2)
- SERPINA7 (serpin family A member 7)
- SLC1A1 (solute carrier family 1 member 1)
- SOD1 (superoxide dismutase 1)
- TEAD4 (TEA domain transcription factor 4)
- TNFSF18 (TNF superfamily member 18)
- TP53 (tumor protein p53)
- TSHR (thyroid stimulating hormone receptor)
- TTR (transthyretin)
